MGI Mammalian Phenotype 2017
Organism: Mus musculus
Source: Enrichr
Each entry lists genes associated with a phenotype.

Pdgfrb, Col4a1, Fbln1, Plg, Zbtb20 (MP:0006203 eye hemorrhage)
Kif11, Ints1, Kat5, B3gat3, Aurka, Taf6, Sf3a1, Gtf3c1 (MP:0006204 embryonic lethality before implantation)
Phf5a, Wee1, Hgs, Espl1, Ndufv2 (MP:0006205 embryonic lethality between implantation and somite formation)
Clcn7, Atp8a2, Slc1a1, Nr2e1, Slc1a3, Tdrd7, Rab18, Trp53 (MP:0006219 optic nerve degeneration)
Bmp4, Slc24a5, Foxe3, Foxc1, Pxdn, Mitf, Lgr4 (MP:0006226 iris hypoplasia)
Foxc2, Foxc1, Lgr4 (MP:0006230 iris stroma hypoplasia)
Eda, Adam17, Ppp1r13l, Ctnnb1, Twist2, Ash1l, Edar (MP:0006236 absent Meibomian glands)
Ccr2, Efemp1, CCL13 (MP:0006238 abnormal choriocapillaris morphology)
Bmp4, Jag1, Foxc1, Snip1, Cyb561, Sirt1 (MP:0006241 abnormal placement of pupils)
Pdgfrb, Npr3, Tulp3, Hoxd12, Hoxa13 (MP:0006253 clinodactyly)
Dst, Bdnf, Edar (MP:0006258 abnormal circumvallate papillae morphology)
Entpd2, Bdnf, Pou2f3 (MP:0006260 abnormal gustatory papillae taste bud morphology)
Rgs5, Wrn, Calca, Stk39, REN, Agt (MP:0006263 decreased systemic arterial diastolic blood pressure)
Abcc4, Slc22a6, Umod (MP:0006272 abnormal urine organic anion level)
Frzb, Cntn2, Hoxb8, Lbx1, Runx3, Ptf1a, L1cam (MP:0006282 abnormal spinal cord dorsal horn morphology)
Cxcr6, Trim37, Lig4, Trp53 (MP:0006283 increased medulloblastoma incidence)
Tbx1, Eya1, Foxi3, Six1 (MP:0006285 absent inner ear)
Vangl2, Lmx1a, Six1 (MP:0006286 inner ear hypoplasia)
Gbx2, Foxi1, Gata3, Fgfr2 (MP:0006287 inner ear cysts)
Prrx1, Six1, Fgf10, Chrd (MP:0006288 small otic capsule)
Col2a1, Pgap1, Ndst1, Zic2, Foxh1 (MP:0006290 proboscis)
Hhex, Rdh10, Foxg1, Hesx1, Gli3 (MP:0006292 abnormal nasal placode morphology)
Hhex, Six3, Pax6, Csk, Dkk1 (MP:0006293 absent nasal placodes)
Tcof1, Six3, Elp1, Rax, Dkk1, Folr1 (MP:0006294 absent optic vesicle)
Pde10a, Grm5, Slc6a1, Drd2, Stx1a (MP:0006299 abnormal latent inhibition of conditioning behavior)
Reln, Nr2e1, Disc1, Clcn3, PCDHA (MP:0006300 abnormal entorhinal cortex morphology)
Dlx5, Tcof1, Chd7, Hesx1, Pax6, Tfap2a (MP:0006306 abnormal nasal pit morphology)
Ar, Ehd4, Kdm4d, Arx (MP:0006308 enlarged seminiferous tubules)
Cdkn1c, Twist2, Ap1s2, Nbea (MP:0006320 abnormal interscapular fat pad morphology)
Abl1, Kras, Hopx (MP:0006321 increased myocardial fiber number)
Srrm4, Cplx1, Kcne3, Strc, Kcnma1, Eps8l2, Asic2 (MP:0006335 abnormal hearing electrophysiology)
Ceacam16, Dnajc5, Slc26a5, Tecta (MP:0006336 abnormal otoacoustic response)
Efnb2, Fgfr1, Ccm2 (MP:0006338 abnormal second pharyngeal arch morphology)
Gcm2, Ripply3, Rdh10, Prdm1, Ccm2 (MP:0006339 abnormal third pharyngeal arch morphology)
Tbx1, Ripply3, Rdh10, Baz1b (MP:0006340 abnormal fourth pharyngeal arch morphology)
Insr, Prkab1, Sim1, Gck (MP:0006353 increased glycosylated hemoglobin level)
SLCO1B1, Slc30a7, Lrp2, Enpp1, Foxp2, Bbs4 (MP:0006357 abnormal circulating mineral level)
Kit, Fmr1, Mcm9, Hsf2, Fshr, Casp2 (MP:0006361 abnormal female germ cell morphology)
Eda, Edaradd, Cux1, Fgf20, Dsg4, Edar (MP:0006365 absent guard hair)
Eda, Cux1, Edar (MP:0006366 absent zigzag hairs)
